Gene set: SiHa
Species: Homo sapiens
Database: Harmonizome dataset Sanger Dependency Map Cancer Cell Line Proteomics
Link: https://cellmodelpassports.sanger.ac.uk/passports/SIDM01093
Set type: cell line
Association: gene-cell line associations by differential expression of genes across cell lines
Measurement: protein expression by mass spectrometry

Higher abundance (100):
ACOX1, ADPGK, AKR1B1, AMFR, AP2A1, AP2M1, AP2S1, ARF5, ARL6IP1, ARMC8, CACNA2D2, CFAP20, CHMP1A, CNOT8, CPS1, CSNK2A2, CUL5, CYBRD1, DAD1, DCPH1, DDAH1, DDX39B, DNAJC21, DPH1, DYNLL1,
EHD2, ENDOG, EPHX1, ESYT2, EXT2, FBXO2, FERMT2, FMO5, GALNS, GLT8D1, GSDMD, HEMK2, HEXA, HOXB1, HS1BP3, HSD17B12, IL18R1, IQGAP1, KRT17, LMF2, MAGT1, MFF, MTMR12, MTNAP1, NFIC,
NIPBL, NOB1, NOL3, NQO1, NUP133, NUP85, NUP93, OXCT1, PC, PCYOX1, PDCD6, PDE3A, PIEZO1, PIGT, PLA2G15, POFUT1, POLDIP2, PPP1CB, PRRC1, PTPRC, RAB14, RAB33B, RANBP10, RCN2, RFC2,
SAR1A, SASH3, SERPINB2, SF3B3, SFI1, SLC12A4, SLC25A11, SLC25A3, SLC3A2, SLC7A5, SNTB2, STAU1, TAS2R13, TCF25, THOC2, TMCO1, TNC, TOR1A, TSPYL1, TXNDC15, UQCR10, VAC14, WDR70, ZMYM4, ZNF101

Lower abundance (99):
DUSP11, LOC105376797, IGF2BP3, RANGRF, TRIP12, STBD1, HSPA2, RPP40, LRRFIP1, PIN4, CDH1, RALGPS2, FKBP5, RAPGEF2, PCSK6, DEPDC1B, PPP2R1B, CCSER1, CD2AP, BTD, MAP7D2, USP36, TP53BP2, ANK2, UBAC2,
TRIM24, DPYSL5, PLEKHA5, RNF20, EPB41, HMGA1, ABAT, CHMP6, SIKE1, DPH5, VAMP2, LSM4, ANKRD28, IGF2BP2, MAL2, LY75, CDC34, GTF3C2, PNISR, VPS18, CNST, CRIP1, NUCLEOLIN, ARHGEF40, RANBP6,
VPS52, EEIG2, LSM8, GLMN, HAX1, KDM3B, UBL4A, TRIM22, TBC1D4, PREX1, COPS7B, CUL3, PRADC1, ASF1A, CTNNA2, ERMP1, MDC1, TLK2, RABGGTA, SNAPC4, CAV2, EPHX2, PPIP5K2, ACP6, FILIP1,
METTL15, SMG8, OCRL, WDR37, USP11, SAMD9, RDH10, SLC1A3, DCBLD2, SELENOF, APPL1, DAZAP1, IRF2BP2, CCDC81, USP48, TIMM13, MVK, VPS37B, SUOX, TCP11L1, ZNF346, ASPSCR1, CDK18, GDE1
